Organism: Drosophila melanogaster
Source: Gene Ontology annotations
Aspect: biological process
Evidence codes: IBA biological aspect of ancestor; IEA electronic annotation; IMP mutant phenotype

Genes annotated directly (7):
- Bub1 (Bub1 kinase): involved in, IBA
- BubR1 (Bub1-related kinase): involved in, IMP PMID:17702574; IBA
- Pp2A-29B (Protein phosphatase 2A at 29B): involved in, IBA
- solo (sisters on the loose): involved in, IMP PMID:20142422; IMP PMID:23874232
- ssep: involved in, IMP PMID:41100682
- sunn (sisters unbound): involved in, IMP PMID:25194162
- wrd (well-rounded): involved in, IEA

GO term: meiotic sister chromatid cohesion, centromeric
The cell cycle process in which centromeres of sister chromatids are joined during meiosis.
Identifier: GO:0051754
Synonyms: centromeric meiotic sister chromatin cohesion; meiotic sister chromatid cohesion at centromere; sister chromatid cohesion at centromere at meiosis I
Parent terms: is a meiotic sister chromatid cohesion; is a centromeric sister chromatid cohesion
